Organism: Homo sapiens
Source: Gene Ontology annotations
Aspect: molecular function
Evidence codes: TAS traceable author statement

Genes annotated directly (1):
- CD14 (CD14 molecule): enables, TAS PMID:2402637

Further genes annotated to more specific terms (4):
C5AR2, C3AR1, C5AR1, CR1

GO term: opsonin receptor activity
Combining with an opsonin and transmitting the signal from one side of the membrane to the other to initiate a change in cell activity.
Identifier: GO:0001847
Parent terms: is a transmembrane signaling receptor activity
Child terms with annotated genes: complement component C4b receptor activity (1); complement component C3b receptor activity (1); complement component C5a receptor activity (3)
